positive regulation of epithelial tube formation
Macaca mulatta, Gene Ontology annotations

Any process that activates or increases the frequency, rate or extent of epithelial tube formation.

Identifier: GO:1905278
Synonyms: up regulation of epithelial tube formation; up-regulation of epithelial tube formation; upregulation of epithelial tube formation
Parent terms: is a positive regulation of multicellular organismal process; is a regulation of epithelial tube formation; is a positive regulation of morphogenesis of an epithelium
Regulates: positively regulates epithelial tube formation
Child terms with annotated genes: positive regulation of ureteric bud formation (3)
Aspect: biological process
Evidence codes: IEA electronic annotation

Genes annotated directly (3):
- EGF (epidermal growth factor): involved in, IEA
- MMRN2 (multimerin 2): involved in, IEA
- PIK3CD (phosphatidylinositol-4,5-bisphosphate 3-kinase catalytic subunit delta): involved in, IEA

Further genes annotated to more specific terms (3):
- GATA3 (GATA binding protein 3)
- SIX1 (SIX homeobox 1)
- SIX4 (SIX homeobox 4)
